Organism: Rattus norvegicus
Source: Gene Ontology annotations
Aspect: biological process
Evidence codes: ISO sequence orthology; ISS sequence or structural similarity

Genes annotated directly (1):
- Tmed10 (transmembrane p24 trafficking protein 10): involved in, ISS; ISO

GO term: protein localization to ERGIC
A process in which a protein is transported to, or maintained in, a location within the endoplasmic reticulum-Golgi intermediate compartment (ERGIC).
Identifier: GO:0106272
Parent terms: is a protein localization to Golgi apparatus
